Transcription factor: DOT1L (DOT1 like histone lysine methyltransferase)
Species: Homo sapiens
Database: ChEA3 tissue library, liver
Content: genes co-expressed with the factor in samples of this tissue

Co-expressed genes (300):
CIC, BICRA, RP11-958N24.1, FBRSL1, SBNO2, FBRS, REXO1, RP11-1212A22.1, CAPN15, PKD1P1, ZNF865, PKD1P6, CSNK1G2, TNRC18, SETD1A, SCAF1, RFX1, ERF, ATXN2L, SF3A2, CACTIN, CLASRP, ZC3H4, MAP3K10, MYO9B,
CRTC1, TBC1D10B, CCDC9, MIDN, BTBD2, SRCAP, TNPO2, PPP1R12C, SMARCA4, ZNF628, BRD4, SF1, RNF44, HCFC1, KHSRP, DCAF15, TAOK2, TNK2, ZNF142, PHRF1, TYK2, CPSF1, MAU2, DHX34, CABIN1,
PKD1, RAVER1, U2AF2, SAMD4B, ANKRD11, PTBP1, ELL, WIZ, ANO8, KLF16, CREBBP, GAK, SIN3B, MBD3, POM121, PRRC2A, STRN4, PTPN23, SETD1B, ZNF335, USP36, RTEL1, SBF1, MAP1S, PPP1R37,
NBEAL2, CTB-50L17.10, KMT5C, PIAS4, MEX3D, SAFB2, PLEKHM2, PPP6R1, MAP2K7, CARM1, PIP5K1C, MED25, MGRN1, TSC2, MED26, ZNF316, ZDHHC8, PCNX3, GMEB2, RAI1, TLNRD1, EPN1, CSNK1D, BAG6, ZFPM1,
FAM157A, ILF3, SNAPC4, AXIN1, CNOT3, INPP5E, ARAP1, KMT2D, SH3GL1, EP400, MTA1, SYMPK, DGKZ, ARHGAP33, DHX38, CHERP, DAZAP1, FZR1, ZNF592, ZNF512B, MLLT1, NOTCH1, GIGYF1, INTS1, RTEL1-TNFRSF6B,
NISCH, TTYH3, GGA1, XAB2, RANBP3, NDOR1, ZNF282, PNPLA6, BAZ2A, SEMA6B, ZNF579, FBXL19, E4F1, DENND4B, PPP2R3B, POM121C, PAK4, AP5Z1, FOXP4, NACC1, RERE, ZNF598, PRR12, SRF, MAPK8IP3,
NCKAP5L, PKN1, GATAD2A, PRMT2IP, TUBGCP6, AMDHD2, SIPA1L3, KDM6B, ARID1A, BAHCC1, PIK3R2, UNKL, DNM2, CHTF18, TAF4, ATP13A1, SH2B1, SLC12A9, RP11-192H23.4, TMEM94, LRCH4, DOCK6, PLEKHG2, ZNF646, MBD6,
CARD9, SRRT, BRF1, CTBP1, MED12, SYNGAP1, TRIM28, SFSWAP, CCDC97, TEPSIN, HNRNPUL1, PPAN-P2RY11, EHMT1, TICAM1, MARK4, RPTOR, CAPN10, PRR14, ZNF787, SLC26A11, CEP131, AP3D1, FBXL14, NFKB2, MED15,
ANAPC2, ZC3H18, NCOR2, ZSWIM4, SEPTIN9, LTB4R2, TMEM259, PLXND1, POLRMT, PITPNM1, SH3BP5L, PPIL2, OGFR, ARHGDIA, MAFG, AP2A1, TLE3, MAP2K2, XRCC3, FAAP100, SAFB, GTPBP1, LZTR1, KDM2B, PLEKHM1P1,
ZBTB17, SRRM2, SCRIB, ZYX, MNT, C15orf40, SAMD1, POLE, ABHD16B, RAB11FIP3, FIZ1, SMPD4, CC2D1A, TMEM201, ZNF516, MED24, ZMIZ2, ABCC10, PIEZO1, RP11-206L10.2, RARA, PKD1P5, CTDP1, UNK, LENG8,
APC2, LZTS2, ZC3H7B, LTBP3, PI4KA, ABHD17A, TJAP1, DIDO1, MICAL1, MDC1, AKT2, PGS1, SLC43A2, ARFGAP1, ARHGEF18, MAML1, UPF1, DVL3, AP5B1, SH2B2, SCAMP4, MINK1, FGFR4, ATG2A, STK35,
GRAMD1A, FBXO46, FGFR3, SPINDOC, CARD10, ZNF777, OBSL1, CLCN7, ZC3H3, TET3, ATXN7L3, PACS2, MIB2, SOCS7, POLD1, MIER2, ATF6B, DHX16, HNRNPA0, MEF2B, PPRC1, ANKRD52, LMTK1, LMF2, GSE1
